# Trophoblast Progenitor Cells

Organism: Homo sapiens
Source: Enrichr library PanglaoDB Augmented 2021
Set type: marker genes of a cell type
Resource: https://panglaodb.se/

Genes (103):
LGALS9C, APOBR, ABTB1, HLA-E, TRADD, DEDD2, UNC93B1, MOB3C, PRKCD, NFKB2, DENND1C, TMC6, FRAT2, LCN2, S100A12, ARHGAP27, PARP10, IL1RN, ST6GALNAC2, SIGIRR, NBEAL2, TBC1D10A, SYTL1, HCAR2, UBALD2,
PSD4, TAP1, ADIPOR1, ANO9, ARAP1, ARHGAP45, IFIH1, ARRDC2, RPS6KA1, TFAP2C, HCAR3, BCL3, OSTF1, ST14, PRKD2, HELZ2, HLA-C, B3GALT4, VAMP8, MMP25, PARP12, LYPD3, R3HDM4, DENND2D, FCGR3B,
DTX2, IFI30, MAPK13, IFI35, OASL, S100A8, S100P, DEF6, CIMAP1B, STXBP2, TESK2, ZBTB7B, HCG4P11, MAP2K3, PTPN6, HLA-F, IRF7, CEACAM3, LRP10, SBNO2, PI3, ADAM8, SECTM1, ZFP36, LITAF,
ISG20, CXCR1, KRT23, FCMR, RHBDF2, CDC42SE1, PIM3, ADGRE5, S100A9, TMPRSS13, VASP, KIAA0040, ARRDC1, CTDSP1, FOXO4, CXCL16, JUNB, CEBPB, ASCL2, IRF1, TYMP, IL4R, TC2N, ELL, ZC3H12A,
YPEL3, NOD2, CD55
